Transcription factor: ATF1 (activating transcription factor 1)
Species: Homo sapiens
Database: ChEA3, GTEx co-expression library
Content: the 300 genes whose expression follows the factor's most closely across GTEx samples

Co-expressed genes (300):
PRPF18 KRR1 SMNDC1 NARS2 MCPH1 SRFBP1 NAA50 ABRAXAS2 MYNN ALKBH1 BRF2 PCBP1 RRP15 ZNF383 DDX59 ZCCHC10 THAP1 CDKAL1 ZCCHC4 ZNF805 ADSL RPAP3 CWC22 YTHDF3 AP4E1
LYSMD3 NSMCE2 BLOC1S5 METTL25 HOXC10 YME1L1 RPS6KA3 HAT1 PLAA GNL3L CUL5 ZSCAN21 MEMO1 TTC33 RWDD4 TYW2 TANK IGF2R SIX4 ALKBH8 CDV3 INTS12 TMEM11 LACTB STAG1
HUS1 KPNA1 RIOK2 SMG1P5 APOOL OGFOD1 MNAT1 CEBPZ GTPBP8 NHEJ1 USP39 SPPL2A NEDD4 TRIM32 USO1 ABRAXAS1 PATL1 UTP11 PHTF2 METTL15 EIF3C COA7 SLC30A6 HOXC9 TIMM23B
ZBTB2 USP38 HMGN3-AS1 SPTY2D1 FASTKD2 GBE1 KANSL2 NOL11 HELQ ABCB10 SLC7A6OS ASNSD1 RPUSD4 RSL1D1 TYW1 NOP14 RPS6KB1 UBXN2A WDR89 DHX29 ADPRM ABCB7 FAM185A CNBP PITPNA-AS1
MRPL9 RAF1 ANAPC10 DDX19A KLHL8 PCGF6 SMG1P6 ZNF79 C1D DET1 THRAP3 ZNF322 TRMT61B CRNKL1 AIMP2 RWDD2B PSMA1 ZNF619 KBTBD4 MED20 FHL3 PSMA7 KPNA4 DERL1 YARS2
TRAPPC2B ZNF485 CUL4A KPNA3 USF3 AIMP1 HGH1 ZNF84 TFB2M WDCP CCDC59 ZBTB6 IER3IP1 RAD23A NEDD1 TBX15 VPS26C CDC73 COPS2 MMADHC MED14OS GCFC2 IPO7 RPF2 ZNF70
FEM1A PYROXD1 SHQ1 DNASE1L1 TRIM72 WHAMM STAC3 ZNF41 CDC26 ALG11 FASTKD5 ZNG1B NAA15 RAPSN LIPT1 MED6 BFAR NME6 MYOZ1 PRKAR2A ZNF526 E2F6 NT5C3A LIMS1 SIX1
LBX1 TGS1 KLHL41 ASB12 JSRP1 HOXC8 CCDC43 RBL1 WDR70 BLOC1S4 HEXIM2 NAF1 ZNF654 CPSF2 NRIP1 EXOC8 LSM12 TATDN1 PGGT1B TMEM186 BYSL USP13 CYREN SMTNL2 SCN4A
NEU3 PTCD2 MAVS SNRNP48 TTC27 ZNF480 TMEM38B SQSTM1 TEFM RNASEH1 ENO3 UBE3A RASA4B THTPA PRECSIT ANKRD23 MTERF3 KCNA7 CNOT7 CEP20 NUFIP1 RRM2B CACNG6 PYGM PROB1
OXSR1 SYPL2 POLR3D PHF5A PGM1 PRIMPOL TRDN NFATC3 MAFA CHCHD3 TNNI2 KLHL27 TMOD4 UTP23 PUDP MTREX SMG1P3 TMLHE NKAP GPN3 PYGO1 CLIP1 PUS7 LLPH RYR1
MRPS18A TPM3 NUDT19 CTDNEP1 CKM CHRNB1 JPH1 KLHL40 TMEM9B-AS1 UFSP1 NANP NUP37 ZXDA FAM133B FBXL4 MMAA TAF12-DT POPDC3 MYL1 EEA1 LINC01372 BOD1 TBCE VRK2 SCAF11
FYTTD1 PURA TMEM233 MCU EGLN1 PDCD2L RAD23B OPTN UBE2D1 RBM27 DCAF6 FBXO48 PEX13 SNORA31B FLII RRAS2 ZNF45 TNNC2 QRSL1 MED13 MYBPC2 SH3GLB1 MIX23 PRMT5 TSR1
